thick ventricular wall
Mus musculus (genes given as human orthologs), Harmonizome dataset MPO Gene-Phenotype Associations

increased depth of the cardiac wall of the heart ventricles (Mammalian Phenotype Ontology, MP_0002953)

Link: http://www.informatics.jax.org/searches/Phat.cgi?id=MP:0002953
Set type: phenotype
Association: gene-phenotype associations from phenotyping studies of knockout mice
Measurement: association by various assays depending on phenotype

Genes (31):
CASQ2, FKBP1B, RYR2, TRIP11, TNNI3, SGCG, MYH6, SLC2A4, LBX1, CAV1, BIN1, HDAC2, PNMT, ABL1, RAF1, MMP9, ATP2A2, HOPX, IDUA, EPAS1, EPOR, CAV3, IGF2R, EPO, MYBPC3,
ADAM17, PTPN11, PEPD, SMTN, ADM, PDGFA
